Organism: Homo sapiens
Source: Probes & Drugs

Targets (17):
- DRD2 (dopamine receptor D2): agonist
- ADRA2C (adrenoceptor alpha 2C): agonist; biochemical pActivity 7.1; cellular pActivity 7.95
- ADRA1A (adrenoceptor alpha 1A): biochemical pActivity 7.15
- OPRM1 (opioid receptor mu 1): biochemical pActivity 5.08
- MAPT (microtubule associated protein tau): biochemical pActivity 6.1
- HTR7 (5-hydroxytryptamine receptor 7): biochemical pActivity 7.37
- CYP2D6 (cytochrome P450 family 2 subfamily D member 6 (gene/pseudogene)): biochemical pActivity 5.1
- ADRA1B (adrenoceptor alpha 1B): biochemical pActivity 7.15
- HTR1A (5-hydroxytryptamine receptor 1A): biochemical pActivity 6.95
- ADRA2A (adrenoceptor alpha 2A): agonist, partial agonist; biochemical pActivity 7.4; cellular pActivity 7.11
- MAPK1 (mitogen-activated protein kinase 1): biochemical pActivity 4.95
- NISCH (nischarin): biochemical pActivity 6.92; cellular pActivity 6.61
- ADRA2B (adrenoceptor alpha 2B): biochemical pActivity 6.72
- TAAR4: agonist, partial agonist
- TAAR1 (trace amine associated receptor 1): cellular pActivity 6.4
- ADRA1D (adrenoceptor alpha 1D): biochemical pActivity 7.15
- LMNA (lamin A/C): biochemical pActivity 5.7

Compound: NAPHAZOLINE
